Gene list: COQ3
Species: Homo sapiens
Database: Harmonizome dataset Pathway Commons Protein-Protein Interactions
Description: coenzyme Q3 methyltransferase. Ubiquinone, also known as coenzyme Q, or Q, is a critical component of the electron transport pathways of both eukaryotes and prokaryotes (Jonassen and Clarke, 2000 [PubMed 10777520]). This lipid consists of a hydrophobic isoprenoid tail and a quinone head group. The tail varies in length depending on the organism, but its purpose is to anchor coenzyme Q to the membrane. The quinone head group is responsible for the activity of coenzyme Q in the respiratory chain. The S. cerevisiae COQ3 gene encodes an O-methyltransferase required for 2 steps in the biosynthetic pathway of coenzyme Q. This enzyme methylates an early coenzyme Q intermediate, 3,4-dihydroxy-5-polyprenylbenzoic acid, as well as the final intermediate in the pathway, converting demethyl-ubiquinone to coenzyme Q. The COQ3 gene product is also capable of methylating the distinct prokaryotic early intermediate 2-hydroxy-6-polyprenyl phenol.[supplied by OMIM, Mar 2008] (NCBI Entrez Gene Database, 51805)
Link: http://www.ncbi.nlm.nih.gov/gene/51805
Set type: interacting protein
Association: protein-protein associations from low-throughput or high-throughput protein-protein interaction data
Measurement: association by data aggregation

Genes (2):
HNF4A NRF1
